Organism: Schizosaccharomyces pombe
Source: PomBase single-locus phenotype annotations

Genes whose perturbation gives this phenotype (1):
- cwh43 (glycosylceramide biosynthesis protein): cwh43-G753R (amino_acid_mutation, Not assayed or wild type, Other) PMID:30072439

Phenotype: increased cellular coenzyme A level
A cell phenotype observed in the vegetative growth phase of the life cycle in which the amount of coenzyme A measured in a cell is higher than normal.
Identifier: FYPO:0006964
Synonyms: increased cellular CoA level; increased cellular coenzyme A level during vegetative growth
Parent terms: is a increased level of substance in cell during vegetative growth
